Organism: Homo sapiens
Source: Harmonizome dataset GeneRIF Biological Term Annotations
Set type: biological term
Association: gene-biological term associations from literature-supported statements describing functions of genes
Measurement: association by literature curation

Genes (8):
ABCG2, SLC22A8, SLC22A6, TP53, VEGFA, APP, ABCC4, HIF1A

Set: edaravone
